Gene set: 4-(1H-imidazol-1-yl)retinoic acid
Species: Homo sapiens
Database: Harmonizome dataset CTD Gene-Chemical Interactions
Link: http://ctdbase.org/detail.go?type=chem&acc=C496751
Set type: chemical
Association: gene-chemical associations by manual literature curation
Measurement: association by literature curation

Genes (15):
- KRT18 (keratin 18)
- ESR1 (estrogen receptor 1)
- MAP2K1 (mitogen-activated protein kinase kinase 1)
- KRT8 (keratin 8)
- BCL2 (BCL2 apoptosis regulator)
- CASP9 (caspase 9)
- MAP2K2 (mitogen-activated protein kinase kinase 2)
- NCOA3 (nuclear receptor coactivator 3)
- BAD (BCL2 associated agonist of cell death)
- PARP1 (poly(ADP-ribose) polymerase 1)
- ERBB2 (erb-b2 receptor tyrosine kinase 2)
- CDK4 (cyclin dependent kinase 4)
- BAX (BCL2 associated X, apoptosis regulator)
- CYP19A1 (cytochrome P450 family 19 subfamily A member 1)
- CCND1 (cyclin D1)
